Organism: Homo sapiens
Source: GenCC gene-disease validity submissions

Genes (1):
- GALNT3 (polypeptide N-acetylgalactosaminyltransferase 3): definitive (autosomal recessive, ClinGen) PMID:15133511 PMID:15687324; strong (autosomal recessive, Labcorp Genetics (formerly Invitae)) PMID:3839626 PMID:8338191; definitive (autosomal recessive, G2P) PMID:15133511 PMID:15687324; strong (autosomal recessive, PanelApp Australia) PMID:15133511 PMID:20358599; 1 more

Disease: tumoral calcinosis, hyperphosphatemic, familial, 1
Identifier: MONDO:0100252
